Organism: Homo sapiens
Source: CellMarker 2.0
Tissue: Colon
Condition: normal

Marker genes (1):
- PTGDR2 (prostaglandin D2 receptor 2): reported as CRTH2; experiment (PMID 30383225)

Cell type: T helper 2(Th2) cell, Colon
Cell Ontology: CL:0000546
Papers: High Serum sCD40 and a Distinct Colonic T Cell Profile in Ulcerative Colitis Associated With Primary Sclerosing Cholangitis. Journal of Crohn's & colitis 2019 (PMID 30383225)
